Gene set: MP:0008687 increased interleukin-2 secretion
Species: Mus musculus
Database: Enrichr library MGI Mammalian Phenotype 2017
Set type: genes associated with a phenotype

Genes (35):
Il15ra, Dgka, Klrc1, Rnf128, Socs3, Itgax, Nfkb2, Stk17b, Laptm5, Tcra, Tnf, Tnfrsf18, Ndfip1, Hsh2d, Lgals1, Stat6, Mmp13, Il12b, Dtx1, Pdcd1lg2, Dmd, Vipr2, Tnfsf10, Stk4, Cblb,
Pparg, Ptpn22, Ppia, B3gnt6, Ifng, Mog, Mefv, Gnai2, Mbp, Tax1bp1
